PMC10181932-41588 2023 1366 MOESM4 ESM.xlsx-Supplementary Table 2-Supplementary Table 2 Additional Information For All SOX9-dependent Genes SOX9
Homo sapiens, Enrichr library Rummagene transcription factors

Study: PMC10181932
Set type: gene sets mined from supplementary tables of open-access papers
Resource: https://rummagene.com/

Genes (1225):
AASS, ABAT, ABCD1, ABL1, ABLIM1, ACAP2, ACBD7, ACKR3, ACO1, ACOT7, ACSL3, ACSS2, ACTR6, ACY1, ADAMTS12, ADAMTS19, ADAMTS20, ADAMTS4, ADAMTS7, ADAMTS9, ADCK2, ADCY6, ADGRA2, ADGRL2, ADH5,
AFAP1L2, AFF2, AGAP3, AGPAT2, AGRN, AHNAK, AIF1L, AK4, AK4P3, AKAP12, AKR1C1, AKR1C2, AKR1C3, AKR1C4, ALDH1B1, ALDH4A1, ALDOC, ALPK1, ALX1, ALX3, AMD1, AMIGO1, ANGPT1, ANGPTL1, ANK3,
ANKRD29, ANKRD6, ANO4, ANTXR1, AP4M1, APBA2, APOBEC3B, APOBEC3D, APOBEC3F, APOBEC3G, APOBEC3H, ARG2, ARHGAP17, ARHGAP20, ARHGAP24, ARHGAP26, ARHGEF10, ARHGEF19, ARHGEF40, ARHGEF7, ARID3A, ARL2BP, ARL4D, ARNT2, ARRB2,
ARSI, ARSJ, AS3MT, ASAP3, ASF1A, ASIC1, ASPNAT, ASRGL1, ATG10, ATOH8, ATP10A, ATP10D, ATP1A1, ATP1A3, ATP23, ATP2A1, ATP2A3, ATP2B1, ATP2B2, ATP6V0E2, ATP8A1, ATP9A, AVPR1A, B3GAT1, B3GLCT,
B4GALT5, B4GALT6, BACE2, BAHCC1, BAIAP2L1, BAMBI, BATF2, BCAM, BCAR3, BCAT1, BCAT2, BCL11A, BCL2L13, BCL7C, BDH2, BDNF, BEAN1, BGN, BHLHE40, BICD1, BLVRB, BMF, BMI1, BMP4, BMP5,
BMP7, BNC2, BOC, BRSK2, BST2, C1QL1, C1QTNF1, C1QTNF4, C1QTNF7, C1R, C2CD2, CA14, CABLES1, CACNA1C, CACNA1G, CACNA2D2, CADM1, CADM4, CADPS2, CAMSAP3, CAPN6, CARD10, CASKIN1, CATSPERG, CC2D1A,
CCBE1, CCDC177, CCDC28B, CCDC80, CCDC85C, CCDC88C, CCL2, CCND2, CD248, CD55, CD74, CD79B, CDC42EP3, CDC42EP5, CDH2, CDH3, CDHR1, CDIN1, CDK1, CDK14, CDK15, CDK17, CDKN1C, CDX1, CEACAM21,
CEBPD, CELF2, CELSR1, CELSR2, CEMIP2, CEP170, CEP68, CHD2, CHERP, CHML, CHRDL1, CHRNA3, CHST15, CHST2, CHST5, CHST6, CITED2, CLGN, CLIC1, CLIP2, CLN3, CLOCK, CLUH, CNIH1, CNKSR2,
CNOT8, CNTN4, CNTNAP3, CNTNAP3B, CNTNAP3C, COBLL1, COCH, COL11A1, COL12A1, COL13A1, COL14A1, COL16A1, COL18A1, COL1A1, COL1A2, COL25A1, COL26A1, COL2A1, COL4A1, COL4A2, COL6A1, COL6A2, COL6A3, COL6A6, COL8A2,
COL9A1, COMMD3-BMI1, CORO2A, CORO2B, CORO7, CPE, CPNE2, CPXM1, CRABP1, CRABP2, CRB2, CREB3L1, CREG1, CRELD1, CRHBP, CRISPLD2, CRLF1, CSRP2, CTBS, CUEDC1, CXADR, CXXC5, CYFIP2, CYP1A1, CYTL1,
DAB1, DACT1, DACT3, DBI, DCHS1, DCN, DDAH1, DDIT4L, DDR2, DECR1, DEF6, DENND1B, DHRS3, DHRS4, DHRS4L1, DHRS4L2, DIS3L, DISP1, DLG1, DNAJC1, DNAL1, DNPH1, DOCK10, DOK4, DPYSL3,
DPYSL5, DRAM1, DRAM2, DRAP1, DRC10, DSC2, DSG2, DTNA, DTX4, DUSP4, DUSP7, DUSP9, DYNLL2, EDA, EDN3, EDNRA, EEF1G, EFNA5, EFNB2, EGFL7, EGFLAM, EIF4A3, EIF4E3, ELOVL5, EMB,
EMILIN1, EMILIN2, EMILIN3, EML3, EMP3, ENC1, ENG, ENO2, ENOX2, ENPP2, EOGT, EPB41, EPB41L1, EPHA4, EPHB2, EPHB3, EPS15, EPS8, ERBB2, ERBB3, ERCC1, ERF, ERG, ERGIC1, ESPL1,
ESPN, ETS1, EVA1B, EXOC3L2, EXT1, EYA1, EYA4, F11R, FADS2, FADS3, FAHD2A, FAHD2B, FAM110D, FAM13A, FAM13B, FAM177A1, FAM222A, FAM89A, FAP, FAT1, FBLIM1, FBLN2, FBLN5, FBXO41, FDFT1,
FDPS, FDX1, FERMT2, FGD4, FGD5, FGF10, FGF13, FGF18, FGFBP3, FGFR3, FGFR4, FGFRL1, FHIP1A, FHL2, FHOD3, FILIP1L, FKBP1A, FKBP1C, FKBP9, FLI1, FLNB, FNDC5, FOXC1, FOXD2, FOXO1,
FOXO3, FOXO4, FOXP1, FOXP2, FOXP4, FPGT, FRAS1, FREM1, FRMD3, FRMD4A, FTL, FYN, FZD3, FZD5, FZD7, GAB2, GAB4, GADD45A, GAL3ST3, GALNT16, GALNT18, GAMT, GAS1, GAS2, GAS6,
GCA, GCNT1, GDF11, GFPT2, GFRA1, GFRA3, GIPR, GJA1, GLCE, GLI1, GLI3, GLIPR2, GLMP, GLS, GLT8D2, GLTP, GMFB, GNAI2, GNAS, GNAZ, GNB5, GNG11, GNS, GOLGB1, GOLIM4,
GOLM1, GOT2, GPAM, GPC1, GPC3, GPC5, GPHN, GPHRA, GPHRB, GPLD1, GPM6B, GPR137C, GPR160, GPRC5B, GPRC5C, GPSM1, GPSM3, GPT2, GRB10, GREB1, GREB1L, GRIA4, GRID1, GSN, GSR,
GSTO1, GTF2E2, GUCY1A1, GYG1, GYPC, HABP4, HACD1, HAPLN1, HAS2, HDAC2, HDAC5, HDAC7, HDC, HEPH, HES1, HEY1, HGF, HIP1R, HK1, HK2, HMCN1, HMGA2, HMGCS1, HMMR, HMX1,
HPSE2, HS3ST3A1, HSBP1L1, HSD17B7, HSPA4L, HTRA3, HYCC1, IBA57, ID1, ID2, ID3, IER3, IFFO2, IFITM1, IFITM3, IFNAR1, IGDCC3, IGFBP2, IGFBP4, IGFBP5, IGSF3, IL11RA, IL17RD, INA, INCENP,
INF2, INSIG1, INSYN1, INTS6L, IRF2BPL, IRS1, ITGA4, ITGA6, ITGA8, ITGB5, ITM2A, ITM2C, ITPK1, ITPR3, JADE1, JADE2, JAG1, JPT2, JUN, JUND, KALRN, KANK1, KAZALD1, KAZN, KBTBD11,
KCNIP1, KCNJ12, KCNJ18, KCNK1, KCNK2, KCNK5, KCP, KCTD17, KDM6B, KERA, KHK, KIAA1217, KIAA1671, KIAA1755, KIF17, KIF20B, KIF21A, KIF21B, KIF26B, KIF5C, KIRREL2, KLF10, KLF11, KLF7, KLHL23,
L1CAM, L3MBTL3, LAMA3, LAMB2, LAPTM4A, LDB2, LETMD1, LGALS1, LGALS3, LHFPL2, LHFPL6, LHX6, LHX9, LIMA1, LIMCH1, LIMD2, LIN28A, LITAF, LIX1, LIX1L, LMBRD1, LMO3, LMX1B, LOXL1, LPAR1,
LPCAT3, LRIG1, LRIG3, LRPAP1, LRRC20, LRRC4, LRRC75B, LRRN1, LRRN4, LRRTM1, LSAMP, LUM, LYPD6, LYPLAL1, MAB21L1, MAFF, MAN2A2, MANBA, MANSC1, MAOA, MAP2K3, MAP3K1, MAPK9, MAPKAPK3, MAPRE2,
MARK1, MCAM, MDK, MED12, MEGF10, MEIS3, MEIS3P1, MEIS3P2, MEOX1, MERTK, METRN, MFAP4, MGAT1, MGAT4B, MIA, MKI67, MLLT11, MLLT3, MMD, MMP14, MMP17, MN1, MOB3B, MOCS1, MOXD1,
MPP1, MPPED2, MRAS, MREG, MRO, MSI1, MSMO1, MSRB2, MSRB3, MSX1, MSX2, MTA3, MTMR7, MVD, MXRA7, MYBL2, MYCN, MYL12A, MYL12B, MYLK, MYO18A, MYO5C, MYO6, MYOF, MYORG,
MYOZ3, N4BP3, NAA10, NAA35, NAB2, NANOS1, NBEA, NBEAL2, NCALD, NCAM1, NCAM2, NCKIPSD, NDRG4, NDUFA7, NDUFA8, NDUFB5, NECAB3, NECTIN3, NEDD4L, NEMP2, NEUROG1, NFKB1, NFYA, NGF, NHERF1,
NHSL2, NID1, NID2, NINJ1, NIPA1, NKAIN4, NKD2, NLGN3, NLGN4X, NLGN4Y, NLRP2, NLRP7, NOS1, NPAS2, NPDC1, NPR1, NQO1, NR1H3, NR2F6, NR3C1, NR6A1, NRXN1, NRXN2, NSG1, NTN1,
NUAK1, NUDT10, NUDT11, NUDT22, NUP210, NXF1, OAF, ODC1, OGFRL1, OLFM2, OLFML3, OPRD1, ORAI1, ORAI3, OSBP2, OSBPL10, OSBPL1A, OSR1, OXLD1, PABPC1, PABPC3, PABPC4, PAK1, PALM, PALS1,
PAM16, PARM1, PARP4, PATZ1, PAX3, PCBD1, PCBP4, PCDH1, PCDH18, PCDH7, PCDHGA10, PCK2, PCNT, PCSK9, PCYT1B, PDCD4, PDE5A, PDE8A, PDGFC, PDGFD, PDGFRA, PDGFRB, PDGFRL, PDHA1, PDK1,
PDLIM1, PDLIM7, PDPN, PDZD4, PDZRN3, PEG3, PELI1, PFDN2, PGM1, PHACTR3, PHF19, PHLDA1, PI15, PI4KA, PID1, PIEZO2, PIN4, PIP4K2A, PIR, PKDCC, PKIA, PKN1, PKNOX1, PKNOX2, PLEKHA3,
PLEKHA4, PLEKHA6, PLEKHA7, PLEKHB1, PLEKHG3, PLEKHH1, PLEKHH3, PLGRKT, PLK2, PLOD3, PLP1, PLPP3, PLPPR2, PLPPR3, PLS1, PLSCR1, PLTP, PLXDC2, PLXNA4, PLXNC1, PM20D2, PMAIP1, PNMA1, PNMA2, PNMA8A,
PNPLA3, POLD4, POLG, POU6F2, PPA2, PPARD, PPM1E, PPP1R18, PPP1R26, PPT1, PRELP, PRIMPOL, PRKAA2, PRKCA, PRKCD, PRKCE, PRKCH, PRKCI, PRKG2, PRLR, PRNP, PROM1, PROSER1, PRPSAP1, PRR36,
PRR5L, PRRT2, PRRX2, PSEN2, PTGES, PTGIS, PTGR3, PTGS2, PTH1R, PTMS, PTP4A3, PTPA, PTPN12, PTPN21, PTPRF, PTPRJ, PTPRU, PWWP2B, PXDN, PYGL, QDPR, QRICH2, RAB11FIP1, RAB11FIP4, RAB11FIP5,
RAB15, RAB29, RAB3D, RAB43, RAB6B, RAB7B, RALGAPA2, RALGDS, RALGPS1, RANBP2, RAPGEF1, RAPGEF3, RAPGEF4, RARB, RASA3, RASL10B, RASL12, RBBP8, RBM20, RBM38, RBMS1, RBMS3, RBPMS2, RCN1, RELL2,
RERG, RET, REV3L, RFLNA, RGL1, RGMA, RGMB, RGS3, RGS4, RGS5, RHOB, RHOBTB3, RHOC, RHOJ, RHOU, RIMBP2, RIMS3, RITA1, RNASET2, RND3, RNF144A, RNF150, RNF157, RNFT2, RNPEPL1,
ROR1, ROR2, RPL39L, RPS6KA1, RPS6KA2, RPS6KA6, RRAS, RTKN, RTL6, RTN2, RTN3, RTN4R, RUBCNL, RUNDC3A, RYBP, S100A11, S100A13, S1PR3, SACS, SAMD11, SAMD14, SAMD4A, SAPCD2, SASH1, SAT1,
SAT2, SATB1, SBF2, SCAMP5, SCARA5, SCCPDH, SCD, SCML4, SCN4B, SCRIB, SCUBE1, SDC3, SDHAF4, SDK2, SEC14L2, SEC22B, SELENOP, SEMA3B, SEMA3F, SEMA4D, SEMA5A, SEMA6B, SEMA6D, SENP7, SERGEF,
SERINC2, SERPINB9, SERPINE2, SERPINF1, SERPINH1, SERTAD4, SETDB1, SFMBT1, SFRP1, SFRP2, SFXN1, SFXN5, SH2D3C, SH2D5, SH3BGRL2, SH3GL3, SH3KBP1, SH3TC1, SHANK2, SHC1, SHISA5, SHOX2, SHROOM1, SHROOM4, SHTN1,
SIKE1, SIRPA, SKIL, SLAIN1, SLC11A2, SLC19A1, SLC1A4, SLC22A23, SLC25A11, SLC25A24, SLC25A38, SLC25A4, SLC27A1, SLC29A1, SLC2A13, SLC2A6, SLC35B2, SLC35F1, SLC35F2, SLC39A6, SLC44A2, SLC45A4, SLC46A1, SLC4A3, SLC6A11,
SLC7A8, SLC8A2, SLC8A3, SLCO4A1, SLFN11, SLFN13, SMAD3, SMAD4, SMAD5, SMAD6, SMAD7, SMAD9, SMAGP, SMARCD1, SMG5, SMIM32, SMOC1, SMOX, SNAI1, SNAI2, SNCAIP, SNRPN, SNURF, SORBS1, SORL1,
SORT1, SOX11, SOX5, SOX6, SOX8, SOX9, SPAG6, SPATA18, SPHK1, SPICE1, SPON1, SPRED1, SPRY1, SPRY2, SPRY4, SPSB1, SPSB4, SREBF1, SRGAP2, SRGAP3, SRPX, SRR, SRRM4, SRRT, SRSF8,
SSBP2, SSBP3, SSBP4, SSR4, SSTR3, ST3GAL4, ST6GALNAC3, STARD4, STAT6, STON2, STOX1, STRA6, STX3, STXBP1, STXBP6, SULF2, SUSD6, SYNGR2, SYNJ2, SYNPO, SYT11, SYT14, TAC1, TANC1, TBC1D31,
TBC1D4, TBX15, TBX2, TCEAL8, TCF4, TCF7L1, TCIRG1, TEAD3, TEN1, TENM3, TENT5A, TENT5B, TEP1, TFAP2A, TFRC, TGFB1, TGFBI, THSD4, THY1, TIMCC, TIMM22, TIMP3, TIPARP, TLE1, TLE3,
TLNRD1, TLX2, TM6SF2, TM7SF2, TMC6, TMEM131L, TMEM132C, TMEM170B, TMEM200B, TMEM204, TMEM38A, TMEM41B, TMEM59L, TMOD3, TMPRSS5, TMSB10, TMSB4X, TMTC2, TNFRSF11B, TNFRSF19, TNFRSF1A, TNK2, TNRC18, TOM1L1, TOX,
TP53I11, TPBG, TPCN1, TPD52L1, TPM1, TPM2, TPM4, TPP1, TRAF3IP2, TRAF4, TRIB1, TRIB2, TRIM25, TRIOBP, TRNP1, TSC22D3, TSEN34, TSHZ1, TSHZ3, TSN, TSPAN13, TSPAN15, TSPAN18, TSPAN6, TSPAN7,
TSPYL1, TSPYL6, TTC13, TTLL4, TTYH1, TUBB2A, TUBB2B, TUBB3, TUBB6, TUSC3, TWIST1, TWIST2, TXNDC16, TXNRD3, TYRO3, TYSND1, UBE2D1, UBE2E3, UBE2T, UBXN2B, UFL1, UGT8, UNC119B, UNC13B, UNC5B,
URB2, USP49, VAMP4, VASH1, VAT1, VCAM1, VCAN, VEGFD, VEZF1, VGLL3, VGLL4, VLDLR, VPS13A, VPS18, VSNL1, VWA1, VWA5A, WARS2, WDR48, WDR5, WDR86, WFIKKN1, WSCD1, WWC1, WWTR1,
XPNPEP2, YPEL2, ZBTB16, ZBTB46, ZC3H12C, ZC3H6, ZC3HAV1, ZDHHC12, ZDHHC8, ZFHX3, ZFP36L1, ZIC2, ZIC5, ZNF146, ZNF219, ZNF280B, ZNF397, ZNF521, ZNF585A, ZNF585B, ZNF608, ZNF664, ZNF703, ZNF827, ZNF853
